induction of programmed cell death
Mus musculus, Gene Ontology annotations

A process which directly activates any of the steps required for programmed cell death.

Identifier: GO:0012502
Parent terms: is a positive regulation of programmed cell death
Aspect: biological process
Evidence codes: IEA electronic annotation; ISO sequence orthology

Genes annotated directly (1):
- Laptm5 (lysosomal-associated protein transmembrane 5): involved in, IEA; ISO
